Organism: Homo sapiens
Source: Harmonizome dataset DisGeNET Gene-Disease Associations
Set type: disease
Association: gene-disease associations curated from genetic association studies
Measurement: genetic association by data aggregation from genome-wide association and other genetic association studies

Genes (113):
- PMS2 (PMS1 homolog 2, mismatch repair system component)
- HDAC3 (histone deacetylase 3)
- ACTC1 (actin alpha cardiac muscle 1)
- DNMT1 (DNA methyltransferase 1)
- HIF1A (hypoxia inducible factor 1 subunit alpha)
- LAMP1 (lysosome associated membrane protein 1)
- SELP (selectin P)
- NQO1 (NAD(P)H quinone dehydrogenase 1)
- ACE2 (angiotensin converting enzyme 2)
- CHCHD4 (coiled-coil-helix-coiled-coil-helix domain containing 4)
- HPGDS (hematopoietic prostaglandin D synthase)
- COQ8A (coenzyme Q8A)
- ATF4 (activating transcription factor 4)
- CYP2A6 (cytochrome P450 family 2 subfamily A member 6)
- MSH2 (mutS homolog 2)
- FXN (frataxin)
- FTH1 (ferritin heavy chain 1)
- LPL (lipoprotein lipase)
- GPAA1 (glycosylphosphatidylinositol anchor attachment 1)
- PPARG (peroxisome proliferator activated receptor gamma)
- RUNX1 (RUNX family transcription factor 1)
- ACO2 (aconitase 2)
- GABPA (GA binding protein transcription factor subunit alpha)
- XBP1 (X-box binding protein 1)
- FTMT (ferritin mitochondrial)
- RETN (resistin)
- UCHL1 (ubiquitin C-terminal hydrolase L1)
- RORC (RAR related orphan receptor C)
- PPARGC1A (PPARG coactivator 1 alpha)
- GABRB1 (gamma-aminobutyric acid type A receptor subunit beta1)
- COX8A (cytochrome c oxidase subunit 8A)
- BAX (BCL2 associated X, apoptosis regulator)
- CAT (catalase)
- TAT (tyrosine aminotransferase)
- FOXH1 (forkhead box H1)
- SETX (senataxin)
- SLC1A3 (solute carrier family 1 member 3)
- SYNE1 (spectrin repeat containing nuclear envelope protein 1)
- AHSA1 (activator of HSP90 ATPase activity 1)
- IL1B (interleukin 1 beta)
- CRK (CRK proto-oncogene, adaptor protein)
- SIRT3 (sirtuin 3)
- HFE (homeostatic iron regulator)
- SLC17A7 (solute carrier family 17 member 7)
- VCAM1 (vascular cell adhesion molecule 1)
- FMR1 (fragile X messenger ribonucleoprotein 1)
- ACTB (actin beta)
- ERBB2 (erb-b2 receptor tyrosine kinase 2)
- ATXN1 (ataxin 1)
- PDGFRB (platelet derived growth factor receptor beta)
- TP53 (tumor protein p53)
- CRTC1 (CREB regulated transcription coactivator 1)
- TBX1 (T-box transcription factor 1)
- SOD2 (superoxide dismutase 2)
- CPNE3 (copine 3)
- HSPA9 (heat shock protein family A (Hsp70) member 9)
- MTHFR (methylenetetrahydrofolate reductase)
- BCL2L12 (BCL2 like 12)
- POU5F1 (POU class 5 homeobox 1)
- IGF1 (insulin like growth factor 1)
- DNM1L (dynamin 1L)
- PDK1 (pyruvate dehydrogenase kinase 1)
- MLH1 (mutL homolog 1)
- AIMP2 (aminoacyl tRNA synthetase complex interacting multifunctional protein 2)
- PRKAA2 (protein kinase AMP-activated catalytic subunit alpha 2)
- NPPB (natriuretic peptide B)
- GFAP (glial fibrillary acidic protein)
- GABARAP (GABA type A receptor-associated protein)
- AGTR1 (angiotensin II receptor type 1)
- MYH2 (myosin heavy chain 2)
- NFE2L2 (NFE2 like bZIP transcription factor 2)
- ICAM1 (intercellular adhesion molecule 1)
- CTCF (CCCTC-binding factor)
- AR (androgen receptor)
- OPA1 (OPA1 mitochondrial dynamin like GTPase)
- HAMP (hepcidin antimicrobial peptide)
- GAA (alpha glucosidase)
- MLH3 (mutL homolog 3)
- RNF19A (ring finger protein 19A, RBR E3 ubiquitin protein ligase)
- GPX1 (glutathione peroxidase 1)
- RAD51 (RAD51 recombinase)
- PHF1 (PHD finger protein 1)
- IL10 (interleukin 10)
- CAPG (capping actin protein, gelsolin like)
- MIP (major intrinsic protein of lens fiber)
- IFNG (interferon gamma)
- MYH4 (myosin heavy chain 4)
- MAPK1 (mitogen-activated protein kinase 1)
- TRAF2 (TNF receptor associated factor 2)
- CTCFL (CCCTC-binding factor like)
- FANCC (FA complementation group C)
- CD68 (CD68 molecule)
- MEF2C (myocyte enhancer factor 2C)
- CD46 (CD46 molecule)
- HSPA5 (heat shock protein family A (Hsp70) member 5)
- CCT3 (chaperonin containing TCP1 subunit 3)
- GRAP2 (GRB2 related adaptor protein 2)
- PCLAF (PCNA clamp associated factor)
- BRCA2 (BRCA2 DNA repair associated)
- ROS1 (ROS proto-oncogene 1, receptor tyrosine kinase)
- EPO (erythropoietin)
- PIP5K1B (phosphatidylinositol-4-phosphate 5-kinase type 1 beta)
- ISCU (iron-sulfur cluster assembly enzyme)
- LYRM4 (LYR motif containing 4)
- CCK (cholecystokinin)
- TJP2 (tight junction protein 2)
- POLDIP2 (DNA polymerase delta interacting protein 2)
- EZR (ezrin)
- GH1 (growth hormone 1)
- CASP3 (caspase 3)
- RACK1 (receptor for activated C kinase 1)
- MAPK14 (mitogen-activated protein kinase 14)
- SCT (secretin)

Gene list: Friedreich Ataxia 1
Link: https://www.disgenet.org/browser/0/1/0/C1856689
